# Transferase

Organism: Homo sapiens
Source: Human Protein Atlas

Genes (1864):
A3GALT2, A4GALT, A4GNT, AADAT, AAK1, AANAT, AASDHPPT, ABAT, ABHD14B, ABHD5, ABL1, ABL2, ACAA1, ACAA2, ACAT1, ACAT2, ACLY, ACVR1, ACVR1B, ACVR1C, ACVR2A, ACVR2B, ACVRL1, ADCK1, ADCK2,
ADCK5, ADK, ADPGK, AGK, AGL, AGPAT1, AGPAT2, AGPAT3, AGPAT4, AGPAT5, AGPS, AGXT, AGXT2, AK1, AK2, AK3, AK4, AK5, AK6, AK7, AK8, AK9, AKT1, AKT2, AKT3,
ALAS1, ALAS2, ALDH18A1, ALG1, ALG10, ALG10B, ALG11, ALG12, ALG13, ALG1L2, ALG2, ALG3, ALG5, ALG6, ALG8, ALG9, ALK, ALKBH8, ALPK1, ALPK2, ALPK3, AMFR, AMHR2, AMT, ANKIB1,
ANKK1, ANTKMT, APRT, ARAF, AREL1, ARIH1, ARIH2, ARK2C, ART1, ART3, ART4, ART5, AS3MT, ASH1L, ASMT, ASMTL, ASPG, ASPNAT, ATAT1, ATE1, ATG10, ATG3, ATIC, ATM, ATPSCKMT,
ATR, AURKA, AURKB, AURKC, AWAT1, AWAT2, AXL, B3GALNT1, B3GALNT2, B3GALT1, B3GALT2, B3GALT4, B3GALT5, B3GALT6, B3GALT9, B3GAT1, B3GAT2, B3GAT3, B3GLCT, B3GNT2, B3GNT3, B3GNT4, B3GNT5, B3GNT6, B3GNT7,
B3GNT8, B3GNT9, B4GALNT1, B4GALNT2, B4GALNT3, B4GALNT4, B4GALT1, B4GALT2, B4GALT3, B4GALT4, B4GALT5, B4GALT6, B4GALT7, B4GAT1, BAAT, BARD1, BAZ1B, BCAT1, BCAT2, BCDIN3D, BCKDK, BCR, BFAR, BHMT, BHMT2,
BIRC2, BIRC3, BIRC6, BIRC7, BLK, BLOC1S1, BLVRB, BMP2K, BMPR1A, BMPR1B, BMPR2, BMX, BRAF, BRAP, BRCA1, BRSK1, BRSK2, BST1, BTK, BUB1, BUB1B, BUD23, C10orf90, C1GALT1, CAD,
CAMK1, CAMK1D, CAMK1G, CAMK2A, CAMK2B, CAMK2D, CAMK2G, CAMK4, CAMKK1, CAMKK2, CAMKMT, CARM1, CARNMT1, CASD1, CASK, CBL, CBLB, CBLC, CBLL1, CBLL2, CBX4, CCNB1IP1, CD38, CDC34, CDC42BPA,
CDC42BPB, CDC42BPG, CDC7, CDIPT, CDK1, CDK10, CDK11A, CDK11B, CDK12, CDK13, CDK14, CDK15, CDK16, CDK17, CDK18, CDK19, CDK2, CDK20, CDK3, CDK4, CDK5, CDK5RAP1, CDK6, CDK7, CDK8,
CDK9, CDKAL1, CDKL1, CDKL2, CDKL3, CDKL4, CDKL5, CDS1, CDS2, CDY1, CDY1B, CDY2A, CDY2B, CEPT1, CERK, CERS1, CERS2, CERS3, CERS4, CERS5, CERS6, CGAS, CHAT, CHEK1, CHEK2,
CHFR, CHKA, CHKB, CHPF, CHPF2, CHPT1, CHRAC1, CHST1, CHST10, CHST11, CHST12, CHST13, CHST14, CHST15, CHST2, CHST3, CHST4, CHST5, CHST6, CHST7, CHST8, CHST9, CHSY1, CHSY3, CHUK,
CIITA, CILK1, CISD1, CIT, CKB, CKM, CKMT1A, CKMT1B, CKMT2, CLK1, CLK2, CLK3, CLK4, CLN5, CLOCK, CLP1, CLYBL, CMAS, CMPK1, CMPK2, CMTR1, CMTR2, CNOT4, COASY, COLGALT1,
COLGALT2, COMT, COMTD1, COP1, COQ2, COQ3, COQ5, COQ8A, COQ8B, COX10, CPT1A, CPT1B, CPT1C, CPT2, CRAT, CREBBP, CRLS1, CROT, CRPPA, CS, CSF1R, CSGALNACT1, CSGALNACT2, CSK, CSKMT,
CSNK1A1, CSNK1A1L, CSNK1D, CSNK1E, CSNK1G1, CSNK1G2, CSNK1G3, CSNK2A1, CSNK2A2, CSNK2A3, CTU1, CUL9, DAPK1, DAPK2, DAPK3, DBT, DCAF1, DCK, DCLK1, DCLK2, DCLK3, DCPH1, DCST1, DDR1, DDR2,
DGAT1, DGAT2, DGAT2L6, DGKA, DGKB, DGKD, DGKE, DGKG, DGKH, DGKI, DGKK, DGKQ, DGKZ, DGUOK, DHDDS, DHH, DHPS, DIMT1, DLAT, DLST, DMPK, DNMT1, DNMT3A, DNMT3B, DNTT,
DOLK, DOT1L, DPAGT1, DPH1, DPH5, DPM1, DPY19L1, DPY19L2, DPY19L3, DPY19L4, DSTYK, DTWD1, DTWD2, DTX1, DTX2, DTX3, DTX3L, DTX4, DTYMK, DYRK1A, DYRK1B, DYRK2, DYRK3, DYRK4, DZIP3,
E4F1, ECE2, EEF1AKMT1, EEF1AKMT2, EEF1AKMT3, EEF1AKMT4, EEF1AKMT4-ECE2, EEF2K, EEF2KMT, EGFR, EGR2, EHMT1, EHMT2, EIF2AK1, EIF2AK2, EIF2AK3, EIF2AK4, ELOVL1, ELOVL2, ELOVL3, ELOVL4, ELOVL5, ELOVL6, ELOVL7, ELP3,
EMG1, EOGT, EP300, EPHA1, EPHA10, EPHA2, EPHA3, EPHA4, EPHA5, EPHA6, EPHA7, EPHA8, EPHB1, EPHB2, EPHB3, EPHB4, ERBB2, ERBB3, ERBB4, ERN1, ERN2, ESCO1, ESCO2, ETFBKMT, ETNK1,
ETNK2, EXT1, EXT2, EXTL1, EXTL2, EXTL3, EZH1, EZH2, F13A1, FAM20B, FAM20C, FAM86B1, FAM86B2, FANCL, FASN, FASTK, FBL, FBLL1, FCSK, FDFT1, FDPS, FER, FES, FGFR1, FGFR2,
FGFR3, FGFR4, FGGY, FGR, FHIT, FICD, FKRP, FKTN, FLAD1, FLT1, FLT3, FLT4, FN3K, FN3KRP, FNTA, FNTB, FPGT, FRK, FTCD, FTO, FTSJ1, FTSJ3, FUT1, FUT2, FUT3,
FUT4, FUT5, FUT6, FUT7, FUT8, FUT9, FYN, G2E3, GAK, GAL3ST1, GAL3ST2, GAL3ST3, GAL3ST4, GALK1, GALK2, GALNT1, GALNT10, GALNT11, GALNT12, GALNT13, GALNT14, GALNT15, GALNT16, GALNT17, GALNT18,
GALNT2, GALNT3, GALNT4, GALNT5, GALNT6, GALNT7, GALNT8, GALNT9, GALNTL6, GALT, GAMT, GAPDH, GARS1, GART, GATM, GBA1, GBA2, GBE1, GBGT1, GCAT, GCK, GCNT1, GCNT2, GCNT3, GCNT4,
GCNT7, GDPGP1, GFPT1, GFPT2, GGPS1, GGT1, GGT5, GGT6, GGT7, GK, GK2, GK3, GK5, GLT1D1, GLT6D1, GLT8D1, GLT8D2, GLUL, GLYAT, GLYATL1, GLYATL1B, GLYATL2, GLYATL3, GLYCTK, GMPPB,
GNE, GNMT, GNPAT, GNPNAT1, GNPTAB, GOT1, GOT1L1, GOT2, GPAM, GPAT2, GPAT3, GPAT4, GPHN, GPT, GPT2, GRK1, GRK2, GRK3, GRK4, GRK5, GRK6, GRK7, GSK3A, GSK3B, GSTA1,
GSTA2, GSTA3, GSTA4, GSTA5, GSTK1, GSTM1, GSTM2, GSTM3, GSTM4, GSTM5, GSTO1, GSTO2, GSTP1, GSTT2B, GSTT4, GSTZ1, GTF2B, GTF3C4, GUK1, GXYLT1, GXYLT2, GYG1, GYG2, GYS1, GYS2,
HACE1, HADH, HADHA, HADHB, HAS1, HAS2, HAS3, HASPIN, HAT1, HCK, HDAC6, HECTD1, HECTD2, HECTD3, HECW1, HECW2, HEMK1, HEMK2, HENMT1, HERC1, HERC2, HERC3, HERC4, HERC5, HERC6,
HGSNAT, HHAT, HIPK1, HIPK2, HIPK3, HIPK4, HK1, HK2, HK3, HKDC1, HLTF, HMBS, HMGCS1, HMGCS2, HNMT, HPGDS, HPRT1, HS2ST1, HS3ST1, HS3ST2, HS3ST3A1, HS3ST3B1, HS3ST4, HS3ST5, HS3ST6,
HS6ST1, HS6ST2, HS6ST3, HUNK, HUWE1, HYKK, ICMT, IDNK, IGF1R, IHH, IKBKB, IKBKE, INMT, INSR, INSRR, IP6K1, IP6K2, IP6K3, IPMK, IPPK, IRAK1, IRAK4, IRF2BP1, IRF2BPL, ITCH,
ITK, ITPK1, ITPKA, ITPKB, ITPKC, JADE2, JAK1, JAK2, JAK3, KALRN, KARS1, KAT2A, KAT2B, KAT5, KAT6A, KAT6B, KAT7, KAT8, KCMF1, KCTD11, KDR, KHK, KIAA1586, KIT, KMT2A,
KMT2B, KMT2C, KMT2D, KMT5A, KMT5B, KMT5C, KSR1, KSR2, KYAT1, KYAT3, LACC1, LANCL1, LARGE1, LARGE2, LATS1, LATS2, LCAT, LCK, LCLAT1, LCMT1, LCMT2, LFNG, LIAS, LIMK1, LIMK2,
LIPT1, LIPT2, LMTK1, LMTK2, LMTK3, LNX1, LPCAT1, LPCAT2, LPCAT3, LPCAT4, LPGAT1, LRAT, LRGUK, LRRK1, LRRK2, LRSAM1, LRTOMT, LTC4S, LTK, LTN1, LYN, MAB21L1, MAEA, MAK, MAP2K1,
MAP2K2, MAP2K3, MAP2K4, MAP2K5, MAP2K6, MAP2K7, MAP3K1, MAP3K10, MAP3K11, MAP3K12, MAP3K13, MAP3K14, MAP3K15, MAP3K19, MAP3K2, MAP3K20, MAP3K21, MAP3K3, MAP3K4, MAP3K5, MAP3K6, MAP3K7, MAP3K8, MAP3K9, MAP4K1,
MAP4K2, MAP4K3, MAP4K4, MAP4K5, MAPK1, MAPK10, MAPK11, MAPK12, MAPK13, MAPK14, MAPK15, MAPK3, MAPK4, MAPK6, MAPK7, MAPK8, MAPK9, MAPKAPK2, MAPKAPK3, MAPKAPK5, MARCHF1, MARCHF10, MARCHF11, MARCHF2, MARCHF3,
MARCHF4, MARCHF5, MARCHF6, MARCHF7, MARCHF8, MARCHF9, MARK1, MARK2, MARK3, MARK4, MAST1, MAST2, MAST3, MAST4, MASTL, MAT1A, MAT2A, MATK, MB21D2, MBOAT1, MBOAT2, MBOAT4, MBOAT7, MCAT, MCM3AP,
MDM2, MECOM, MELK, MEPCE, MERTK, MET, METTL1, METTL13, METTL15, METTL16, METTL18, METTL21A, METTL21C, METTL22, METTL23, METTL24, METTL25, METTL2A, METTL2B, METTL3, METTL4, METTL5, METTL6, METTL9, MEX3C,
MFNG, MGAT1, MGAT2, MGAT3, MGAT4A, MGAT4B, MGAT4C, MGAT5, MGAT5B, MGMT, MGRN1, MGST1, MGST2, MGST3, MIB1, MIB2, MID1, MID2, MINK1, MKNK1, MKNK2, MKRN1, MKRN2, MKRN3, MMAB,
MMACHC, MOCOS, MOCS2, MOCS3, MOGAT1, MOGAT2, MOGAT3, MOK, MOS, MPST, MRM1, MRM2, MRM3, MSL2, MST1R, MTAP, MTFMT, MTOR, MTPAP, MTR, MUL1, MUSK, MVK, MYCBP2, MYLIP,
MYLK, MYLK2, MYLK3, MYLK4, MYO3A, MYO3B, NAA10, NAA11, NAA20, NAA30, NAA40, NAA50, NAA60, NAA80, NADK, NADK2, NAGK, NAGS, NAMPT, NANS, NAPRT, NAT1, NAT10, NAT14, NAT16,
NAT2, NAT8, NAT9, NCOA1, NCOA3, NDST1, NDST2, NDST3, NDST4, NDUFAF5, NDUFAF7, NEDD4, NEDD4L, NEK1, NEK10, NEK11, NEK2, NEK3, NEK4, NEK5, NEK6, NEK7, NEK8, NEK9, NEURL1,
NEURL1B, NEURL3, NFS1, NFX1, NHLRC1, NIM1K, NLK, NME1, NME2, NME3, NME4, NME6, NME7, NMNAT1, NMNAT2, NMNAT3, NMRK1, NMRK2, NMT1, NMT2, NNMT, NOL9, NOP2, NOSIP, NRK,
NSD1, NSD2, NSD3, NSMCE1, NSMCE2, NSUN2, NSUN3, NSUN4, NSUN5, NSUN6, NSUN7, NT5C2, NT5C3A, NTMT1, NTMT2, NTRK1, NTRK2, NTRK3, NUAK1, NUAK2, NUDT5, NUS1, OAS1, OAS2, OAS3,
OAT, OBI1, OBSCN, OGT, OSGEP, OSGEPL1, OTC, OXCT1, OXCT2, OXSM, OXSR1, PAFAH2, PAK1, PAK2, PAK3, PAK4, PAK5, PAK6, PANK1, PANK2, PANK3, PAPOLA, PAPOLB, PAPOLG, PAPSS1,
PAPSS2, PARP1, PARP10, PARP11, PARP12, PARP14, PARP15, PARP16, PARP2, PARP3, PARP4, PARP6, PARP8, PARP9, PASK, PBK, PCIF1, PCK1, PCMT1, PCYT1A, PCYT1B, PCYT2, PDGFRA, PDGFRB, PDIK1L,
PDK1, PDK2, PDK3, PDK4, PDPK1, PDSS1, PDSS2, PDXK, PDZRN3, PELI1, PELI2, PELI3, PEMT, PEX10, PEX2, PFKFB1, PFKFB2, PFKFB3, PFKFB4, PFKL, PFKM, PFKP, PGAP2, PGAP4, PGGT1B,
PGK1, PGK2, PGM2L1, PGS1, PHF7, PHKG1, PHKG2, PI4K2A, PI4K2B, PI4KA, PI4KB, PIAS1, PIAS2, PIAS3, PIAS4, PIGA, PIGB, PIGG, PIGK, PIGM, PIGN, PIGO, PIGV, PIGW, PIGZ,
PIK3C2A, PIK3C2B, PIK3C2G, PIK3C3, PIK3CA, PIK3CB, PIK3CD, PIK3CG, PIK3R4, PIKFYVE, PIM1, PIM2, PIM3, PINK1, PIP4K2A, PIP4K2B, PIP4K2C, PIP5K1A, PIP5K1B, PIP5K1C, PIP5KL1, PJA1, PJA2, PKDCC, PKLR,
PKM, PKMYT1, PKN1, PKN2, PKN3, PLA2G15, PLA2G4C, PLA2G4E, PLAAT1, PLAAT2, PLAAT3, PLAAT4, PLAAT5, PLK1, PLK2, PLK3, PLK4, PLOD3, PML, PMVK, PNCK, PNKP, PNMT, PNP, PNPLA1,
PNPLA3, PNPT1, POFUT1, POFUT2, POFUT3, POFUT4, POGLUT1, POGLUT2, POGLUT3, POLA1, POLB, POLD1, POLE, POLG, POLH, POLI, POLK, POLL, POLM, POLN, POLQ, POLR1A, POLR1B, POLR2B, POLR3A,
POLR3B, POLRMT, POMGNT1, POMGNT2, POMK, POMT1, POMT2, PORCN, PPAT, PPIL2, PPIP5K1, PPIP5K2, PPP1R11, PRDM1, PRDM11, PRDM13, PRDM14, PRDM15, PRDM16, PRDM2, PRDM4, PRDM5, PRDM6, PRDM7, PRDM8,
PRDM9, PRDX6, PRIM1, PRIMPOL, PRKAA1, PRKAA2, PRKACA, PRKACB, PRKACG, PRKCA, PRKCB, PRKCD, PRKCE, PRKCG, PRKCH, PRKCI, PRKCQ, PRKCZ, PRKD1, PRKD2, PRKD3, PRKDC, PRKG1, PRKG2, PRKN,
PRKX, PRMT1, PRMT2, PRMT3, PRMT5, PRMT6, PRMT7, PRMT8, PRMT9, PRP4K, PRPF19, PRPS1, PRPS1L1, PRPS2, PSAT1, PSKH1, PSKH2, PSTK, PTAR1, PTDSS1, PTDSS2, PTGES, PTK2, PTK2B, PTK6,
PYGB, PYGL, PYGM, QPCT, QPCTL, QPRT, QTGAL, QTMAN, QTRT1, RABGGTA, RABGGTB, RAD18, RAF1, RAG1, RANBP2, RBBP6, RBCK1, RBKS, RBX1, RC3H1, RC3H2, RCHY1, RET, REV1, REV3L,
RFFL, RFK, RFNG, RFWD3, RING1, RIOK1, RIOK2, RIOK3, RIPK1, RIPK2, RIPK3, RIPK4, RLIM, RMND5A, RMND5B, RNF10, RNF103, RNF111, RNF112, RNF113A, RNF114, RNF115, RNF121, RNF123, RNF125,
RNF126, RNF128, RNF13, RNF130, RNF133, RNF135, RNF138, RNF139, RNF14, RNF144A, RNF144B, RNF145, RNF146, RNF149, RNF152, RNF157, RNF166, RNF167, RNF168, RNF169, RNF170, RNF180, RNF181, RNF182, RNF183,
RNF185, RNF186, RNF187, RNF19A, RNF19B, RNF2, RNF20, RNF212, RNF212B, RNF213, RNF216, RNF217, RNF220, RNF25, RNF26, RNF31, RNF34, RNF38, RNF39, RNF4, RNF40, RNF41, RNF43, RNF5, RNF6,
RNF7, RNF8, RNFT1, RNGTT, RNMT, ROCK1, ROCK2, ROR1, ROR2, ROS1, RPAP1, RPS6KA1, RPS6KA2, RPS6KA3, RPS6KA4, RPS6KA5, RPS6KA6, RPS6KB1, RPS6KB2, RPS6KC1, RPS6KL1, RRP8, RXYLT1, RYK, SAMD8,
SAMTOR, SAT1, SAT2, SATL1, SBK1, SBK2, SBK3, SCLY, SCP2, SELENOI, SELENOO, SEPHS1, SEPHS2, SEPSECS, SETD1A, SETD1B, SETD2, SETD3, SETD4, SETD5, SETD6, SETD7, SETD9, SETDB1, SETDB2,
SETMAR, SGK1, SGK2, SGK3, SGMS1, SGMS2, SH3RF1, SH3RF2, SH3RF3, SHH, SHMT1, SHMT2, SHPK, SHPRH, SIAH1, SIAH2, SIK1, SIK2, SIK3, SIRT1, SIRT2, SIRT3, SIRT4, SIRT5, SIRT6,
SIRT7, SLC26A6, SLK, SMG1, SMS, SMURF1, SMURF2, SMYD1, SMYD2, SMYD3, SMYD4, SMYD5, SNRK, SOAT1, SOAT2, SPEG, SPHK1, SPHK2, SPOUT1, SPTLC1, SPTLC2, SPTLC3, SRC, SRM, SRMS,
SRPK1, SRPK2, SRPK3, ST3GAL1, ST3GAL2, ST3GAL3, ST3GAL4, ST3GAL5, ST3GAL6, ST6GAL1, ST6GAL2, ST6GALNAC1, ST6GALNAC2, ST6GALNAC3, ST6GALNAC4, ST6GALNAC5, ST6GALNAC6, ST8SIA1, ST8SIA2, ST8SIA3, ST8SIA4, ST8SIA5, ST8SIA6, STK10, STK11,
STK16, STK17A, STK17B, STK24, STK25, STK26, STK3, STK31, STK32A, STK32B, STK32C, STK33, STK35, STK36, STK38, STK38L, STK39, STK4, STK40, STT3A, STT3B, STUB1, STYK1, SUGCT, SULT1A1,
SULT1A2, SULT1A3, SULT1A4, SULT1B1, SULT1C2, SULT1C3, SULT1C4, SULT1E1, SULT2A1, SULT2B1, SULT4A1, SULT6B1, SUV39H1, SUV39H2, SYK, SYVN1, TAF1, TAFAZZIN, TALDO1, TAMM41, TAOK1, TAOK2, TAOK3, TARBP1, TAT,
TBK1, TEC, TEK, TENT2, TENT4A, TENT4B, TENT5A, TENT5B, TENT5C, TENT5D, TERT, TESK1, TESK2, TFB1M, TFB2M, TGFBR1, TGFBR2, TGM1, TGM2, TGM3, TGM4, TGM5, TGM6, TGM7, TGS1,
THAP9, THG1L, THUMPD2, THUMPD3, TIE1, TIPARP, TK1, TK2, TKFC, TKT, TKTL1, TKTL2, TLCD3B, TLK1, TLK2, TMEM129, TMEM260, TMEM68, TMT1A, TMT1B, TMTC1, TMTC2, TMTC3, TMTC4, TNFAIP3,
TNIK, TNK1, TNK2, TNKS, TNKS2, TNNI3K, TOPORS, TP53RK, TPK1, TPMT, TPST1, TPST2, TRAF2, TRAF3, TRAF3IP2, TRAF4, TRAF6, TRAF7, TRAIP, TRDMT1, TRIM11, TRIM13, TRIM15, TRIM16, TRIM17,
TRIM2, TRIM21, TRIM22, TRIM23, TRIM24, TRIM25, TRIM26, TRIM27, TRIM28, TRIM3, TRIM31, TRIM32, TRIM33, TRIM34, TRIM35, TRIM36, TRIM37, TRIM38, TRIM39, TRIM4, TRIM40, TRIM41, TRIM45, TRIM47, TRIM48,
TRIM5, TRIM50, TRIM52, TRIM55, TRIM56, TRIM58, TRIM59, TRIM6, TRIM62, TRIM63, TRIM65, TRIM68, TRIM69, TRIM7, TRIM71, TRIM72, TRIM8, TRIM9, TRIML1, TRIML2, TRIO, TRIP12, TRIT1, TRMO, TRMT1,
TRMT10A, TRMT10B, TRMT10C, TRMT11, TRMT13, TRMT1L, TRMT2A, TRMT2B, TRMT44, TRMT5, TRMT61A, TRMT61B, TRMT9B, TRMU, TRNT1, TRPM6, TRPM7, TRPT1, TSR3, TSSK1B, TSSK2, TSSK3, TSSK4, TSSK6, TST,
TSTD1, TTBK1, TTBK2, TTC3, TTK, TTN, TUT1, TUT4, TUT7, TXK, TYK2, TYMP, TYMS, TYRO3, TYW2, TYW3, UAP1, UAP1L1, UBA2, UBE2A, UBE2B, UBE2C, UBE2D1, UBE2D2, UBE2D3,
UBE2D4, UBE2E1, UBE2E2, UBE2E3, UBE2F, UBE2G1, UBE2G2, UBE2H, UBE2I, UBE2J1, UBE2J2, UBE2K, UBE2L3, UBE2L5, UBE2L6, UBE2M, UBE2N, UBE2O, UBE2Q1, UBE2Q2, UBE2QL1, UBE2R2, UBE2S, UBE2T, UBE2U,
UBE2W, UBE2Z, UBE3A, UBE3B, UBE3C, UBE3D, UBE4A, UBE4B, UBIAD1, UBOX5, UBR1, UBR2, UBR3, UBR4, UBR5, UBR7, UCK1, UCK2, UCKL1, UFL1, UGCG, UGGT1, UGGT2, UGP2, UGT1A1,
UGT1A10, UGT1A3, UGT1A4, UGT1A5, UGT1A6, UGT1A7, UGT1A8, UGT1A9, UGT2A1, UGT2A2, UGT2A3, UGT2B10, UGT2B11, UGT2B15, UGT2B17, UGT2B28, UGT2B4, UGT2B7, UGT3A1, UGT3A2, UGT8, UHMK1, UHRF1, UHRF2, ULK1,
ULK2, ULK3, ULK4, UMPS, UNKL, UPP1, UPP2, USP36, UST, VCPKMT, VRK1, VRK2, VRK3, WDR24, WEE1, WEE2, WNK1, WNK2, WNK3, WNK4, WWP1, WWP2, XIAP, XXYLT1, XYLB,
XYLT1, XYLT2, YES1, YKT6, YRDC, ZAP70, ZBED1, ZCCHC4, ZDHHC1, ZDHHC11, ZDHHC11B, ZDHHC12, ZDHHC13, ZDHHC14, ZDHHC15, ZDHHC16, ZDHHC17, ZDHHC18, ZDHHC19, ZDHHC2, ZDHHC20, ZDHHC21, ZDHHC22, ZDHHC23, ZDHHC24,
ZDHHC3, ZDHHC4, ZDHHC5, ZDHHC6, ZDHHC7, ZDHHC8, ZDHHC9, ZFP91, ZNF451, ZNRF1, ZNRF2, ZNRF3, ZNRF4, ZSWIM2
